# chr15 89326739 89368106

Organism: Homo sapiens
Source: miEAA, miRBase Cluster precursor

microRNAs (2):
- hsa-mir-6766
- hsa-mir-9-3
